Gamma tubulins (G-TUB)
Drosophila melanogaster, FlyBase gene groups

Identifier: FBgg0000253
Parent terms: subgroup of Tubulins (TUB)

Members (2):
- gammaTub23C (gamma-Tubulin at 23C)
- gammaTub37C (gamma-Tubulin at 37C)
